Disease: Multifocal ectopic Purkinje-related premature contraction
Species: Homo sapiens
Database: Orphanet rare diseases and associated genes
Identifier: ORPHA:723139
Parent terms: is a Genetic cardiac rhythm disease

Associated genes (1):
- SCN5A (sodium voltage-gated channel alpha subunit 5): disease-causing germline mutation(s), PMID:22766342 PMID:37600057
